spermatogenic failure 77
Danio rerio, Alliance of Genome Resources disease annotations

A spermatogenic failure characterized by extreme oligozoospermia or azoospermia that has material basis in homozygous or compound heterozygous mutation in the FKBP6 gene on chromosome 7q11.23.

Identifier: DOID:0070576
Synonyms: SPGF77
Parent terms: is a autosomal recessive disease; is a spermatogenic failure
Evidence codes: IEA electronic annotation

Associated genes (1):
- fkbp6 (FKBP prolyl isomerase 6): implicated via orthology, IEA based on FKBP6 (Hsa)
